PLK4 (polo like kinase 4)
Homo sapiens, KEA3, STRING.bind library

Content: physical partners from STRING

Interacting proteins (212):
A1BG-AS1, AARS1, AARS2, ACTR1A, AHI1, AJUBA, AKAP9, ALMS1, ANAPC4, AURKA, AURKB, AURKC, B9D1, B9D2, BORA, BUB1, BUB1B, BUB3, C2CD3, CC2D2A, CCP110, CDC16, CDC20, CDC20B, CDC23,
CDC27, CDK1, CDK11A, CDK11B, CDK14, CDK15, CDK16, CDK17, CDK18, CDK2, CDK3, CDK5RAP2, CENPE, CENPI, CENPK, CENPP, CEP131, CEP135, CEP152, CEP162, CEP164, CEP192, CEP250, CEP290, CEP41,
CEP43, CEP57, CEP63, CEP70, CEP72, CEP76, CEP78, CEP83, CEP89, CEP97, CETN1, CETN2, CETN3, CKAP5, CLASP1, CLASP2, CLIP4, CNTRL, CPAP, CSNK1D, CSNK1E, DCTN2, DCTN3, DEUP1, DYNC1H1,
DYNC1I2, DYNLL1, FBF1, FZR1, HAUS1, HAUS2, HAUS3, HAUS4, HAUS5, HAUS6, HAUS7, HAUS8, HMMR, HSP90AA1, HSP90AB1, HSP90B1, INCENP, IQCB1, KAT2A, KIF18A, KIF18B, KIF19, KIF22, KIF24, KIF2A,
KIF2B, KIF2C, KIF6, KNL1, KNTC1, MAD2L1, MAPRE1, MARK4, MKS1, MZT1, MZT2A, MZT2B, NCAPD3, NCAPG2, NCAPH2, NCOA5, NDC80, NDE1, NDEL1, NEDD1, NEK2, NINL, NME7, NPHP1, NPHP4,
NUF2, NUMA1, NUP98, ODF2, OFD1, PAFAH1B1, PCM1, PCNT, PDS5A, PDS5B, PLG, PLK1, PLK2, PLK3, PPP1CA, PPP1CB, PPP1CC, PPP2CA, PPP2CB, PPP2R1A, PRKACA, PRKAR2B, RAB11A, RAB11B, RAB3IP,
RAD21, RAD21L1, REC8, RPGRIP1L, RPS27A, SCLT1, SDCCAG8, SEH1L, SFI1, SGO2, SMC1A, SMC1B, SMC2, SMC3, SMC4, SPC25, SSNA1, STAG1, STAG2, STAG3, TCTN1, TCTN2, TCTN3, TEC, TEN1-CDK3,
TMEM216, TMEM67, TONSL, TPX2, TRAP1, TTBK2, TTK, TUBA1A, TUBA1B, TUBA1C, TUBA3C, TUBA3D, TUBA3E, TUBA4A, TUBB, TUBB2A, TUBB2B, TUBB4A, TUBB4B, TUBB8, TUBB8B, TUBD1, TUBG1, TUBG2, TUBGCP2,
TUBGCP3, TUBGCP4, TUBGCP5, TUBGCP6, UBB, UBBP4, UBC, UBE2I, WDR38, YWHAE, YWHAG, ZWILCH
